cadmium ion transmembrane transport
Bos taurus, Gene Ontology annotations

A process in which a cadmium ion is transported from one side of a membrane to the other by means of some agent such as a transporter or pore.

Identifier: GO:0070574
Synonyms: cadmium ion membrane transport; transmembrane cadmium transport
Parent terms: is a cadmium ion transport; is a monoatomic cation transmembrane transport
Aspect: biological process
Evidence codes: IEA electronic annotation

Genes annotated directly: involved in, IEA (5):
- ATP7B (ATPase copper transporting beta)
- SLC11A1 (solute carrier family 11 member 1)
- SLC39A14 (solute carrier family 39 member 14)
- SLC39A2 (solute carrier family 39 member 2)
- SLC39A8 (solute carrier family 39 member 8)
